Relations of Homo sapiens NPFF in curated interaction databases, through Pathway Commons

NPFF interacts with CCT5 (IntAct) [PMID 32814053]; CTSD (IntAct) [PMID 32814053]; HTT (IntAct) [PMID 32814053]; LAMP2 (IntAct) [PMID 32814053]; NPFFR1 (HPRD) [PMID 11024015]; NPFFR2 (HPRD) [PMID 10851242]; NPY (HPRD) [PMID 11325787]; RNF123 (BioGRID) [PMID 29676528]; SH3GLB1 (IntAct) [PMID 32814053]; WFS1 (IntAct) [PMID 32814053]; ZDHHC17 (IntAct/BioGRID) [PMID 24705354].